Organism: Arabidopsis thaliana
Source: AGRIS AtRegNet

Unconfirmed direct targets (1):
- MYB0 (myb domain protein 0)

Transcription factor: AT4G00270
